PMC3921136-CIN-13-2014-021-s001.pdf-119-MAPKAPK5 MAPKAPK5
Homo sapiens, Enrichr library Rummagene kinases

Study: PMC3921136
Set type: gene sets mined from supplementary tables of open-access papers
Resource: https://rummagene.com/

Genes (68):
LAMTOR3, MAPKBP1, MAPRE1, MAPRE2, MAPRE3, MAPT, MARCKS, MARCKSL1, MARCO, MARK1, MARK2, MARK3, MARK4, MARS2, MARVELD2, MARVELD3, MAS1, MASP1, MASP2, MAST1, MAST2, MAST4, MASTL, MAT1A, MAT2A,
MAT2B, MATK, MATN1, MATN2, MATN3, MATN4, MATR3, MAX, MAZ, MB, MBD1, MBD2, MBD3, MBD3L1, MBD3L2, MBD3L2B, MBD3L3, MBD3L4, MBD3L5, MBD4, MBD5, MBD6, MBIP, MBL2, MBNL1,
MBNL2, MBNL3, MBOAT2, MBOAT7, MBP, MBTD1, MBTPS1, MBTPS2, MC1R, MC2R, MC3R, MC4R, MC5R, MCAM, MCAT, MCC, SLC25A51, SLC25A52
